Relations of Homo sapiens ATE1 in MSigDB transcription factor motif sets, through Pathway Commons

ATE1 has its expression controlled by E2F1; EGR1; SREBF1; TFDP1; YY1.